Gene list: Influenza A virus (A/California/04/2009(H1N1)) HA1 (gene: HA)
Species: Homo sapiens
Database: Enrichr library Virus-Host PPI P-HIPSTer 2020
Set type: human proteins that interact, or are predicted to interact, with a virus or viral protein
Resource: http://phipster.org/

Genes (14):
- YWHAE (tyrosine 3-monooxygenase/tryptophan 5-monooxygenase activation protein epsilon)
- YWHAZ (tyrosine 3-monooxygenase/tryptophan 5-monooxygenase activation protein zeta)
- GRB2 (growth factor receptor bound protein 2)
- CD8A (CD8 subunit alpha)
- STMN4 (stathmin 4)
- IGSF8 (immunoglobulin superfamily member 8)
- BRCA1 (BRCA1 DNA repair associated)
- APP (amyloid beta precursor protein)
- NPM1 (nucleophosmin 1)
- YWHAQ (tyrosine 3-monooxygenase/tryptophan 5-monooxygenase activation protein theta)
- CD8B (CD8 subunit beta)
- VPREB3 (V-set pre-B cell surrogate light chain 3)
- STX2 (syntaxin 2)
- TRGV3 (T cell receptor gamma variable 3)
